Gene list: TG(20:3n6/20:4(8Z,11Z,14Z,17Z)/22:6(4Z,7Z,10Z,13Z,16Z,19Z))
Species: Homo sapiens
Database: Harmonizome dataset HMDB Metabolites of Enzymes
Link: http://www.hmdb.ca/metabolites/HMDB53963
Set type: metabolite
Association: protein-metabolite associations by manual literature curation
Measurement: association by literature curation

Genes (34):
- APOA1 (apolipoprotein A1)
- APOA4 (apolipoprotein A4)
- APOA5 (apolipoprotein A5)
- APOB (apolipoprotein B)
- APOC3 (apolipoprotein C3)
- APOE (apolipoprotein E)
- CD36 (CD36 molecule (CD36 blood group))
- CEL (carboxyl ester lipase)
- CES1 (carboxylesterase 1)
- CETP (cholesteryl ester transfer protein)
- CPT1A (carnitine palmitoyltransferase 1A)
- CPT1B (carnitine palmitoyltransferase 1B)
- CPT2 (carnitine palmitoyltransferase 2)
- DGAT1 (diacylglycerol O-acyltransferase 1)
- DGAT2 (diacylglycerol O-acyltransferase 2)
- LIPA (lipase A, lysosomal acid type)
- LIPC (lipase C, hepatic type)
- LIPE (lipase E, hormone sensitive type)
- LIPF (lipase F, gastric type)
- LIPG (lipase G, endothelial type)
- LPL (lipoprotein lipase)
- MGLL (monoglyceride lipase)
- MOGAT1 (monoacylglycerol O-acyltransferase 1)
- MOGAT2 (monoacylglycerol O-acyltransferase 2)
- MOGAT3 (monoacylglycerol O-acyltransferase 3)
- MTTP (microsomal triglyceride transfer protein)
- P4HB (prolyl 4-hydroxylase subunit beta)
- PLB1 (phospholipase B1)
- PNLIP (pancreatic lipase)
- PNLIPRP1 (pancreatic lipase related protein 1)
- PNLIPRP2 (pancreatic lipase related protein 2 (gene/pseudogene))
- PNPLA3 (patatin like domain 3, 1-acylglycerol-3-phosphate O-acyltransferase)
- PNPLA4 (patatin like domain 4, phospholipase and triacylglycerol lipase)
- SLC27A1 (solute carrier family 27 member 1)
